Organism: Homo sapiens
Source: Alliance of Genome Resources disease annotations
Evidence codes: IAGP association of genotype and phenotype

Associated genes (1):
- LEP (leptin): implicated, IAGP

Disease: congenital leptin deficiency
A syndrome characterized by severe early-onset obesity, hyperphagia, hypogonadotropic hypogonadism, and neuroendocrine and metabolic dysfunction that has material basis in homozygous or compound heterozygous mutation in LEP on chromosome 7q32.1.
Identifier: DOID:0111334
Synonyms: LEPD; leptin deficiency; leptin deficiency or dysfunction; leptin dysfunction; nonsyndromic morbid obesity 1; obesity due to congenital leptin deficiency
Parent terms: is a autosomal recessive disease; is a physical disorder; is a morbid obesity; is a syndrome; is a inherited metabolic disorder
